# abnormal vertebrae number

Organism: Mus musculus (genes given as human orthologs)
Source: Harmonizome dataset MPO Gene-Phenotype Associations
Set type: phenotype
Association: gene-phenotype associations from phenotyping studies of knockout mice
Measurement: association by various assays depending on phenotype

Genes (59):
- ACVR2B (activin A receptor type 2B)
- ASXL1 (ASXL transcriptional regulator 1)
- AXIN1 (axin 1)
- BMP7 (bone morphogenetic protein 7)
- BRDT (bromodomain testis associated)
- CBX5 (chromobox 5)
- COA5 (cytochrome c oxidase assembly factor 5)
- CPAP (centrosome assembly and centriole elongation protein)
- DACT1 (dishevelled binding antagonist of beta catenin 1)
- DLL1 (delta like canonical Notch ligand 1)
- DLL3 (delta like canonical Notch ligand 3)
- DSCC1 (DNA replication and sister chromatid cohesion 1)
- DUSP4 (dual specificity phosphatase 4)
- EFNA1 (ephrin A1)
- ESCO1 (establishment of sister chromatid cohesion N-acetyltransferase 1)
- FGF3 (fibroblast growth factor 3)
- FGFR1 (fibroblast growth factor receptor 1)
- FST (follistatin)
- GDF11 (growth differentiation factor 11)
- HOXA10 (homeobox A10)
- HOXA11 (homeobox A11)
- HOXD11 (homeobox D11)
- JMJD1C (jumonji domain containing 1C)
- KAT2A (lysine acetyltransferase 2A)
- KAT6A (lysine acetyltransferase 6A)
- KDM7A (lysine demethylase 7A)
- LASP1 (LIM and SH3 protein 1)
- LFNG (LFNG O-fucosylpeptide 3-beta-N-acetylglucosaminyltransferase)
- MLLT3 (MLLT3 super elongation complex subunit)
- MTA1 (metastasis associated 1)
- MYSM1 (Myb like, SWIRM and MPN domains 1)
- NACC1 (nucleus accumbens associated 1)
- NDC1 (NDC1 transmembrane nucleoporin)
- NOTO (notochord homeobox)
- NPR3 (natriuretic peptide receptor 3)
- NRARP (NOTCH regulated ankyrin repeat protein)
- OAS1 (2'-5'-oligoadenylate synthetase 1)
- PCSK5 (proprotein convertase subtilisin/kexin type 5)
- PPP5C (protein phosphatase 5 catalytic subunit)
- PSIP1 (PC4 and SRSF1 interacting protein 1)
- RETREG3 (reticulophagy regulator family member 3)
- RPL24 (ribosomal protein L24)
- RPL38 (ribosomal protein L38)
- RPS7 (ribosomal protein S7)
- SFN (stratifin)
- SH3GL2 (SH3 domain containing GRB2 like 2, endophilin A1)
- SLC44A5 (solute carrier family 44 member 5)
- SLX4 (SLX4 structure-specific endonuclease subunit)
- SPNS2 (SPNS lysolipid transporter 2, sphingosine-1-phosphate)
- TBXT (T-box transcription factor T)
- TM9SF4 (transmembrane 9 superfamily member 4)
- TWSG1 (twisted gastrulation BMP signaling modulator 1)
- UBA2 (ubiquitin like modifier activating enzyme 2)
- WNT3A (Wnt family member 3A)
- WNT7A (Wnt family member 7A)
- XPNPEP1 (X-prolyl aminopeptidase 1)
- ZBTB16 (zinc finger and BTB domain containing 16)
- ZC3HC1 (zinc finger C3HC-type containing 1)
- ZIC3 (Zic family zinc finger 3)

Link: http://www.informatics.jax.org/searches/Phat.cgi?id=MP:0004643
